# cell communication by chemical coupling

Organism: Homo sapiens
Source: miEAA, miRPathDB GO Biological process mature

microRNAs (1):
hsa-miR-222-3p
